# LEVOMILNACIPRAN

Organism: Homo sapiens
Source: DGIdb

Targets (4):
- HTR2A (5-hydroxytryptamine receptor 2A): PharmGKB
- SLC6A3 (solute carrier family 6 member 3): inhibitor; GuideToPharmacology
- SLC6A4 (solute carrier family 6 member 4): inhibitor; GuideToPharmacology, PharmGKB, TTD, TdgClinicalTrial
- SLC6A2 (solute carrier family 6 member 2): inhibitor; GuideToPharmacology, TTD, TdgClinicalTrial
